Set: head bend angle variant WBPhenotype:0002284
Species: Caenorhabditis elegans
Database: WormEnrichr library Phenotypes WormBase 2018
Set type: genes associated with a phenotype

Genes (202):
21ur-11728, 21ur-14100, 21ur-14233, 21ur-2262, 21ur-4260, 21ur-4646, 21ur-5158, 21ur-7268, 21ur-8078, acc-4, acd-5, acr-10, acr-15, acr-18, acr-19, acr-23, apb-1, asic-1, asic-2, bas-1, basl-1, C02D4.9, C27H5.10, C27H5.9, C29E6.8,
C38D9.2, cat-2, daf-7, dat-1, del-1, del-4, del-9, delm-2, dnc-1, dop-1, dop-3, dop-4, dpy-20, E02H1.1, eat-16, egas-2, egas-3, egg-5, egl-1, egl-10, egl-11, egl-14, egl-15, egl-17, egl-18,
egl-19, egl-2, egl-20, egl-21, egl-23, egl-27, egl-28, egl-30, egl-36, egl-4, egl-40, egl-42, egl-46, egl-47, egl-49, egl-50, egl-6, egl-7, egl-8, egl-9, flp-12, flp-13, flp-17, flp-18, flp-19,
flp-20, flp-6, flp-9, flr-1, gly-2, goa-1, gon-2, gpa-10, gpa-15, gpa-17, gpa-2, gpa-7, ins-11, ins-15, ins-18, ins-2, ins-25, ins-27, ins-28, ins-3, ins-30, ins-35, ins-4, lev-1, lev-8,
lig-4, lin-39, lon-2, M01A10.7, mec-10, mir-124, mod-1, mod-5, nca-2, nlp-1, nlp-12, nlp-14, nlp-17, nlp-2, nlp-20, nlp-3, nlp-8, npr-1, npr-10, npr-20, npr-3, npr-4, npr-7, ocr-4, ocrl-1,
pcca-1, pdl-1, pkc-1, pmk-1, rab-3, ric-19, sem-4, ser-1, ser-2, ser-6, sma-2, sma-3, snf-11, snf-5, snf-6, snf-7, sup-9, syg-1, syg-2, T01B6.1, T10A3.2, T10A3.5, T14B1.1, tdc-1, tom-1,
tph-1, trp-1, trp-2, trpa-1, trpa-2, trpl-5, tyra-2, unc-1, unc-10, unc-101, unc-103, unc-104, unc-105, unc-108, unc-116, unc-118, unc-122, unc-127, unc-14, unc-16, unc-18, unc-2, unc-26, unc-3, unc-30,
unc-31, unc-32, unc-34, unc-37, unc-38, unc-4, unc-40, unc-42, unc-55, unc-60, unc-63, unc-68, unc-69, unc-7, unc-75, unc-76, unc-77, unc-79, unc-8, unc-80, unc-86, unc-89, unc-9, unc-98, vab-7,
ZK1010.t1, ZK1290.18
